Organism: Homo sapiens
Source: miEAA, NPInter mature

microRNAs (39):
hsa-miR-103a-2-5p, hsa-miR-106a-3p, hsa-miR-1226-3p, hsa-miR-1256, hsa-miR-1275, hsa-miR-1292-5p, hsa-miR-130a-3p, hsa-miR-133a-3p, hsa-miR-133b, hsa-miR-137-3p, hsa-miR-146b-3p, hsa-miR-1914-3p, hsa-miR-192-3p, hsa-miR-2110, hsa-miR-217-5p, hsa-miR-23a-3p, hsa-miR-23b-3p, hsa-miR-3144-3p, hsa-miR-3187-3p, hsa-miR-342-3p, hsa-miR-4267, hsa-miR-4320, hsa-miR-433-3p, hsa-miR-448, hsa-miR-466,
hsa-miR-488-3p, hsa-miR-491-3p, hsa-miR-508-3p, hsa-miR-517b-3p, hsa-miR-520a-3p, hsa-miR-525-3p, hsa-miR-587, hsa-miR-597-5p, hsa-miR-608, hsa-miR-625-3p, hsa-miR-634, hsa-miR-668-3p, hsa-miR-874-3p, hsa-miR-92a-2-5p

microRNA set: MARCH9
